Organism: Saccharomyces cerevisiae S288C
Source: Saccharomyces Genome Database phenotype annotations (part 1 of 8)

Genes whose perturbation gives this phenotype (2527):
- AAG1: null, competitive growth PMID:21191185
- AAH1: null, systematic mutation set PMID:21341307
- AAT2: null, systematic mutation set PMID:21341307; null, systematic mutation set PMID:23021432
- ABF1: overexpression, large-scale survey PMID:21341307
- ABF2: null, classical genetics PMID:8441424; null, systematic mutation set PMID:21341307; null, systematic mutation set PMID:23021432
- ABP1: overexpression, classical genetics, "genetic tug-of-war" method to identify dosage-sensitive genes by measuring the copy number limit fo PMID:23275495
- ABP140: overexpression, large-scale survey PMID:21341307
- ACE2: overexpression, large-scale survey PMID:21341307; null, systematic mutation set PMID:21341307
- ACF2: null, systematic mutation set PMID:21341307
- ACK1: overexpression, large-scale survey PMID:21341307
- ACL1: null, systematic mutation set PMID:21341307
- ACM1: overexpression, large-scale survey PMID:21341307
- ACO1: null, systematic mutation set PMID:21341307; null, systematic mutation set PMID:23021432; overexpression, classical genetics, "genetic tug-of-war" method to identify dosage-sensitive genes by measuring the copy number limit fo PMID:23275495
- ACO2: null, systematic mutation set PMID:23021432
- ACS1: overexpression, large-scale survey PMID:21341307
- ACS2 (acetate--CoA ligase ACS2): overexpression, large-scale survey PMID:21341307
- ACT1: reduction of function, classical genetics, reduced temperature (15°C), doubling time slows at 15 °C, is increased by 50% at 9 °C PMID:8245125; reduction of function, classical genetics, doubling time 2.3 hr, compared to 1.9 hr for WT; growth plateaus after 10 hr PMID:18945676; reduction of function, classical genetics, doubling time 2.1 hr, compared to 1.9 hr for WT; growth plateaus after 10 hr PMID:18945676; 2 more
- ADA2: null, classical genetics PMID:1638630; null, systematic mutation set PMID:23021432; null, systematic mutation set PMID:24151994
- ADD37: null, systematic mutation set PMID:23021432; null, systematic mutation set PMID:24151994
- ADE1: null, systematic mutation set PMID:24151994
- ADE12: null, systematic mutation set PMID:24151994
- ADE2: null, systematic mutation set PMID:24151994
- ADE3: null, systematic mutation set PMID:23021432
- ADE4: null, classical genetics, slight decrease PMID:19806183
- ADE57: null, systematic mutation set PMID:24151994
- ADE6: null, systematic mutation set PMID:24151994
- ADE8: null, systematic mutation set PMID:24151994
- ADH1: null, systematic mutation set PMID:21341307; null, systematic mutation set PMID:24151994
- ADH3: null, systematic mutation set PMID:23021432; null, systematic mutation set PMID:24151994
- ADK1: null, systematic mutation set PMID:21341307; null, systematic mutation set PMID:23021432; null, systematic mutation set PMID:24151994
- ADO1: null, systematic mutation set PMID:21341307; null, systematic mutation set PMID:23021432
- ADP1: overexpression, large-scale survey PMID:21341307
- ADY4: overexpression, large-scale survey PMID:21341307
- AEP1: null, systematic mutation set PMID:21341307; null, systematic mutation set PMID:24151994
- AEP2: null, systematic mutation set PMID:21341307
- AEP3: null, systematic mutation set PMID:23021432
- AFB1: overexpression, large-scale survey PMID:21341307
- AFG3: null, competitive growth PMID:21191185; null, systematic mutation set PMID:21341307; null, systematic mutation set PMID:23021432; 1 more
- AFT1: overexpression, large-scale survey PMID:21341307; null, systematic mutation set PMID:21341307; overexpression, classical genetics, "genetic tug-of-war" method to identify dosage-sensitive genes by measuring the copy number limit fo PMID:23275495
- AGA2: overexpression, large-scale survey PMID:21341307
- AGP1: overexpression, large-scale survey PMID:21341307
- AGP2: null, systematic mutation set PMID:24151994
- AHC1: overexpression, large-scale survey PMID:21341307
- AHK1: null, systematic mutation set PMID:23021432
- AIM10: null, systematic mutation set PMID:23021432; null, systematic mutation set PMID:24151994
- AIM18: overexpression, large-scale survey PMID:21341307
- AIM19: null, systematic mutation set PMID:21341307
- AIM20: overexpression, large-scale survey PMID:21341307
- AIM26: null, systematic mutation set PMID:21341307
- AIM29: null, systematic mutation set PMID:21341307; null, systematic mutation set PMID:24151994
- AIM34: overexpression, large-scale survey PMID:21341307
- AIM44: null, systematic mutation set PMID:24151994
- AIT1: overexpression, large-scale survey PMID:21341307
- AKL1 (serine/threonine protein kinase AKL1): overexpression, large-scale survey PMID:21341307
- AKR1: overexpression, large-scale survey PMID:21341307; null, systematic mutation set PMID:21341307; null, systematic mutation set PMID:23021432
- AKR2: overexpression, large-scale survey PMID:21341307
- ALB1: overexpression, large-scale survey PMID:21341307
- ALF1: null, systematic mutation set PMID:23021432; null, systematic mutation set PMID:24151994
- ALG2: overexpression, large-scale survey PMID:21341307
- ALG3: overexpression, large-scale survey PMID:21341307; null, systematic mutation set PMID:21341307
- ALG6: overexpression, large-scale survey PMID:21341307; null, systematic mutation set PMID:24151994
- ALG9: overexpression, large-scale survey PMID:21341307
- ALK1: overexpression, large-scale survey PMID:21341307
- ALK2: overexpression, large-scale survey PMID:21341307
- ALO1: overexpression, large-scale survey PMID:21341307; null, systematic mutation set PMID:21341307; null, systematic mutation set PMID:23021432
- ALP1: overexpression, large-scale survey PMID:21341307
- ALR1: null, classical genetics, at Mg2+ concentrations ranging from 1 mM to 100 mM PMID:19720860
- ALR2: overexpression, large-scale survey PMID:21341307
- ALT1: null, systematic mutation set PMID:21341307
- ALY1: overexpression, large-scale survey PMID:21341307
- AMD1: null, systematic mutation set PMID:21341307
- AMN1: overexpression, large-scale survey PMID:21341307
- AMS1 (alpha-mannosidase): null, systematic mutation set PMID:24151994
- ANK1 (ankyrin repeat-containing protein ANK1): overexpression, large-scale survey PMID:21341307
- ANP1: overexpression, large-scale survey PMID:21341307; null, systematic mutation set PMID:21341307; null, systematic mutation set PMID:23021432; 1 more
- ANS1: overexpression, large-scale survey PMID:21341307
- ANY1: overexpression, large-scale survey PMID:21341307
- APC9: null, classical genetics, permissive temperature (30°C) PMID:12609981
- APD1: overexpression, large-scale survey PMID:21341307
- APE3: overexpression, classical genetics, "genetic tug-of-war" method to identify dosage-sensitive genes by measuring the copy number limit fo PMID:23275495
- APN1: null, systematic mutation set PMID:21341307
- APQ12: null, classical genetics, permissive temperature (23°C), slow growth PMID:17724120; null, systematic mutation set PMID:24151994
- APQ13: null, systematic mutation set PMID:21341307
- AQY1: overexpression, large-scale survey PMID:21341307
- AQY2: overexpression, large-scale survey PMID:21341307
- ARB1: repressible, classical genetics, permissive temperature (30°C) PMID:32320318
- ARC1: null, classical genetics, permissive temperature (30°C), slight growth impairment at 30 deg C; more severe impairment at 23 deg C and 37 deg C PMID:8895587; overexpression, large-scale survey PMID:21341307; null, systematic mutation set PMID:24151994
- ARD1: null, systematic mutation set PMID:23021432; null, systematic mutation set PMID:24151994
- ARE1: null, systematic mutation set PMID:24151994
- ARE2: overexpression, large-scale survey PMID:21341307
- ARF1: overexpression, large-scale survey PMID:21341307; null, systematic mutation set PMID:21341307; overexpression, classical genetics, "genetic tug-of-war" method to identify dosage-sensitive genes by measuring the copy number limit fo PMID:23275495; 1 more
- ARF2: overexpression, classical genetics, "genetic tug-of-war" method to identify dosage-sensitive genes by measuring the copy number limit fo PMID:23275495
- ARG7: null, systematic mutation set PMID:23021432
- ARG80 (Arg80p): overexpression, large-scale survey PMID:21341307
- ARG82: overexpression, large-scale survey PMID:21341307; null, systematic mutation set PMID:21341307
- ARI1: null, systematic mutation set PMID:24151994
- ARK1: overexpression, large-scale survey PMID:21341307
- ARL1 (Arf family GTPase ARL1): overexpression, large-scale survey PMID:21341307
- ARO1 (pentafunctional protein ARO1p): null, systematic mutation set PMID:21341307; null, systematic mutation set PMID:24151994
- ARP1 (actin-related protein 1): null, systematic mutation set PMID:21341307; null, systematic mutation set PMID:24151994
- ARP5: null, systematic mutation set PMID:24151994
- ARP7: null, classical genetics, glucose medium PMID:9726966; null, classical genetics PMID:9844636
- ARP8: null, systematic mutation set PMID:21341307; null, systematic mutation set PMID:24151994
- ARP9: null, classical genetics, glucose medium PMID:9726966; null, classical genetics PMID:9844636
- ARR3: overexpression, large-scale survey PMID:21341307
- ARV1: null, systematic mutation set PMID:21341307; null, systematic mutation set PMID:24151994
- ARX1 (putative hydrolase): null, systematic mutation set PMID:24151994
- ASC1: null, systematic mutation set PMID:21341307; null, systematic mutation set PMID:24151994
- ASE1: overexpression, large-scale survey PMID:21341307
- ASF1: overexpression, large-scale survey PMID:21341307; null, systematic mutation set PMID:21341307; null, systematic mutation set PMID:24151994
- ASI1: overexpression, large-scale survey PMID:21341307
- ASK10: overexpression, large-scale survey PMID:21341307
- ASP3-2: overexpression, large-scale survey PMID:21341307
- ASP3-3: overexpression, large-scale survey PMID:21341307
- AST2: overexpression, large-scale survey PMID:21341307
- ATC1: null, systematic mutation set PMID:24151994
- ATE1: overexpression, classical genetics, SD-raffinose + 2% galactose PMID:7762298; overexpression, large-scale survey PMID:21341307; null, systematic mutation set PMID:21341307
- ATG1: overexpression, large-scale survey PMID:21341307
- ATG10: null, systematic mutation set PMID:21341307
- ATG11: null, systematic mutation set PMID:23021432; null, systematic mutation set PMID:24151994; null, classical genetics, ethanol (10%), growth rate reduction in the null mutant relative to wt when cells are stressed with ethanol PMID:33046676
- ATG15: overexpression, large-scale survey PMID:21341307
- ATG17: null, classical genetics PMID:19806183; null, systematic mutation set PMID:21341307; null, systematic mutation set PMID:24151994
- ATG18: overexpression, large-scale survey PMID:21341307
- ATG32: null, systematic mutation set PMID:21341307; null, classical genetics, ethanol (10%), growth rate reduction in the null mutant relative to wt when cells are stressed with ethanol PMID:33046676
- ATG34: null, systematic mutation set PMID:21341307
- ATG4: overexpression, large-scale survey PMID:21341307
- ATG42: overexpression, large-scale survey PMID:21341307
- ATP1: null, systematic mutation set PMID:21341307; null, systematic mutation set PMID:23021432
- ATP10: null, systematic mutation set PMID:21341307; null, systematic mutation set PMID:24151994
- ATP12 (ATP synthase complex assembly protein ATP12): null, systematic mutation set PMID:21341307; null, systematic mutation set PMID:23021432; null, systematic mutation set PMID:24151994
- ATP14: null, systematic mutation set PMID:21341307; null, systematic mutation set PMID:23021432
- ATP15: null, systematic mutation set PMID:21341307; null, systematic mutation set PMID:23021432; null, systematic mutation set PMID:24151994
- ATP17: null, systematic mutation set PMID:21341307; null, systematic mutation set PMID:23021432
- ATP18: null, classical genetics PMID:11823415; overexpression, large-scale survey PMID:21341307
- ATP19: overexpression, large-scale survey PMID:21341307
- ATP20: null, classical genetics PMID:11823415
- ATP22: null, systematic mutation set PMID:21341307; null, systematic mutation set PMID:23021432
- ATP23: null, systematic mutation set PMID:24151994
- ATP25: null, systematic mutation set PMID:21341307
- ATP4: null, systematic mutation set PMID:23021432; overexpression, classical genetics, "genetic tug-of-war" method to identify dosage-sensitive genes by measuring the copy number limit fo PMID:23275495
- ATP5: null, systematic mutation set PMID:23021432; null, systematic mutation set PMID:24151994
- ATP7: null, systematic mutation set PMID:21341307; null, systematic mutation set PMID:23021432; null, systematic mutation set PMID:24151994
- ATR2: overexpression, large-scale survey PMID:21341307
- AUR1: overexpression, large-scale survey PMID:21341307
- AVL9 (Avl9p): null, classical genetics, slight decrease PMID:19806183; overexpression, large-scale survey PMID:21341307; null, systematic mutation set PMID:21341307
- AVO1: overexpression, large-scale survey PMID:21341307
- AVT3: overexpression, large-scale survey PMID:21341307
- AVT4: overexpression, large-scale survey PMID:21341307
- AVT6: overexpression, large-scale survey PMID:21341307
- AVT7 (Avt7p): overexpression, large-scale survey PMID:21341307
- AXL2: overexpression, classical genetics, "genetic tug-of-war" method to identify dosage-sensitive genes by measuring the copy number limit fo PMID:23275495
- AYR1: null, systematic mutation set PMID:21341307
- AZF1: overexpression, large-scale survey PMID:21341307
- AZR1: overexpression, large-scale survey PMID:21341307
- BAG7: overexpression, large-scale survey PMID:21341307
- BAP2: overexpression, large-scale survey PMID:21341307
- BAP3: overexpression, large-scale survey PMID:21341307
- BAR1: overexpression, large-scale survey PMID:21341307; null, systematic mutation set PMID:21341307
- BAS1: overexpression, large-scale survey PMID:21341307
- BAT1: reduction of function, classical genetics PMID:32776205
- BBC1: overexpression, large-scale survey PMID:21341307
- BBP1 (Bbp1p): overexpression, classical genetics, overexpression at lower levels (ADHp) results in slow growth PMID:8913743; overexpression, large-scale survey PMID:21341307
- BCD1: overexpression, large-scale survey PMID:21341307
- BCH1: null, classical genetics, permissive temperature (23°C) PMID:16498409
- BCH2: null, systematic mutation set PMID:24151994
- BCK1: null, classical genetics PMID:1840547; overexpression, large-scale survey PMID:21341307; null, systematic mutation set PMID:21341307; 1 more
- BCK2: overexpression, large-scale survey PMID:21341307
- BCP1: overexpression, large-scale survey PMID:21341307
- BCS1: null, systematic mutation set PMID:21341307
- BCY1: null, classical genetics, doubling time increased from 90 to 140 min PMID:2823100
- BDF1: null, classical genetics, null grows 2.5 times slower than wt PMID:7816623; overexpression, large-scale survey PMID:21341307; null, systematic mutation set PMID:21341307; 2 more
- BDF2: overexpression, large-scale survey PMID:21341307
- BEM1: null, homozygous diploid PMID:22589700
- BEM2: overexpression, large-scale survey PMID:21341307; null, systematic mutation set PMID:21341307
- BEM3: overexpression, large-scale survey PMID:21341307
- BEM4: overexpression, large-scale survey PMID:21341307; null, systematic mutation set PMID:24151994
- BFA1: overexpression, large-scale survey PMID:21341307; overexpression, classical genetics, "genetic tug-of-war" method to identify dosage-sensitive genes by measuring the copy number limit fo PMID:23275495
- BFR1: overexpression, large-scale survey PMID:21341307; null, systematic mutation set PMID:23021432
- BGL2: overexpression, large-scale survey PMID:21341307; overexpression, classical genetics, "genetic tug-of-war" method to identify dosage-sensitive genes by measuring the copy number limit fo PMID:23275495
- BIG1: null, classical genetics PMID:9545237; null, classical genetics, poor growth on medium containing glucose, partially rescued by addition of sorbitol PMID:12112232
- BIK1: overexpression, large-scale survey PMID:21341307; null, systematic mutation set PMID:24151994
- BIM1: overexpression, large-scale survey PMID:21341307; overexpression, classical genetics, "genetic tug-of-war" method to identify dosage-sensitive genes by measuring the copy number limit fo PMID:23275495; null, systematic mutation set PMID:24151994
- BMH1: null, systematic mutation set PMID:21341307; overexpression, classical genetics, "genetic tug-of-war" method to identify dosage-sensitive genes by measuring the copy number limit fo PMID:23275495
- BMH2: overexpression, classical genetics, "genetic tug-of-war" method to identify dosage-sensitive genes by measuring the copy number limit fo PMID:23275495
- BNI1: null, systematic mutation set PMID:24151994
- BNI4: overexpression, large-scale survey PMID:21341307
- BOI2: overexpression, large-scale survey PMID:21341307
- BOL2: null, systematic mutation set PMID:23021432; null, systematic mutation set PMID:24151994
- BOS1: overexpression, large-scale survey PMID:21341307
- BPL1 (biotin--): overexpression, large-scale survey PMID:21341307
- BRE1: null, systematic mutation set PMID:21341307; null, systematic mutation set PMID:24151994
- BRE2: null, systematic mutation set PMID:21341307
- BRF1: repressible, classical genetics PMID:1423590; reduction of function, classical genetics PMID:10733531; overexpression, large-scale survey PMID:21341307
- BRO1 (Bro1p): overexpression, large-scale survey PMID:21341307; null, systematic mutation set PMID:23021432; null, systematic mutation set PMID:24151994
- BRR1: null, systematic mutation set PMID:21341307
- BRR6: overexpression, large-scale survey PMID:21341307
- BSC4: null, systematic mutation set PMID:23021432
- BSC6: overexpression, large-scale survey PMID:21341307
- BUB1: overexpression, large-scale survey PMID:21341307; null, systematic mutation set PMID:21341307
- BUB3: null, systematic mutation set PMID:21341307; null, systematic mutation set PMID:24151994
- BUD13: null, systematic mutation set PMID:21341307
- BUD14: null, systematic mutation set PMID:24151994
- BUD16: null, systematic mutation set PMID:21341307; null, systematic mutation set PMID:23021432
- BUD19: null, systematic mutation set PMID:21341307
- BUD20: null, systematic mutation set PMID:23021432; null, systematic mutation set PMID:24151994
- BUD21 (Bud21p): overexpression, large-scale survey PMID:21341307; null, systematic mutation set PMID:21341307; null, systematic mutation set PMID:24151994
- BUD22: null, classical genetics PMID:19806183; null, systematic mutation set PMID:21341307
- BUD23: null, classical genetics PMID:18332120; null, classical genetics PMID:19806183; null, systematic mutation set PMID:23021432
- BUD25: null, systematic mutation set PMID:23021432; null, systematic mutation set PMID:24151994
- BUD27: null, classical genetics PMID:19806183; overexpression, large-scale survey PMID:21341307; null, systematic mutation set PMID:21341307; 1 more
- BUD28: null, systematic mutation set PMID:21341307
- BUD30: null, systematic mutation set PMID:21341307; null, systematic mutation set PMID:23021432
- BUD31: null, systematic mutation set PMID:24151994
- BUD32: null, systematic mutation set PMID:21341307; null, systematic mutation set PMID:23021432; null, systematic mutation set PMID:24151994
- BUD4: overexpression, large-scale survey PMID:21341307
- BUD8: overexpression, large-scale survey PMID:21341307
- BUD9: overexpression, large-scale survey PMID:21341307
- BUR2: null, systematic mutation set PMID:23021432; null, systematic mutation set PMID:24151994
- BYE1: overexpression, large-scale survey PMID:21341307
- BZZ1: overexpression, large-scale survey PMID:21341307
- CAB5: overexpression, large-scale survey PMID:21341307
- CAF120: overexpression, large-scale survey PMID:21341307
- CAJ1: overexpression, large-scale survey PMID:21341307; overexpression, classical genetics, "genetic tug-of-war" method to identify dosage-sensitive genes by measuring the copy number limit fo PMID:23275495
- CAN1: overexpression, large-scale survey PMID:21341307
- CAR2: null, systematic mutation set PMID:21341307
- CAT2 (carnitine O-acetyltransferase CAT2): null, systematic mutation set PMID:24151994
- CAT5: null, systematic mutation set PMID:24151994
- CAX4 (dolichyldiphosphatase): null, systematic mutation set PMID:21341307; null, systematic mutation set PMID:23021432; null, systematic mutation set PMID:24151994
- CBF1: null, systematic mutation set PMID:21341307
- CBF2 (Cbf2p): overexpression, large-scale survey PMID:21341307
- CBP1: null, systematic mutation set PMID:21341307; null, systematic mutation set PMID:23021432; null, systematic mutation set PMID:24151994
- CBP2: null, systematic mutation set PMID:21341307; null, systematic mutation set PMID:23021432
- CBP3: null, systematic mutation set PMID:21341307; null, systematic mutation set PMID:23021432
- CBP4: null, systematic mutation set PMID:21341307
- CBP6: null, systematic mutation set PMID:23021432
- CBS1: null, systematic mutation set PMID:23021432
- CBS2: null, systematic mutation set PMID:21341307; null, systematic mutation set PMID:23021432; null, systematic mutation set PMID:24151994
- CBT1: null, systematic mutation set PMID:24151994
- CCA1: conditional, classical genetics, permissive temperature (30°C) PMID:1448105
- CCC1: overexpression, large-scale survey PMID:21341307
- CCE1: null, systematic mutation set PMID:23021432
- CCM1: null, systematic mutation set PMID:21341307; null, systematic mutation set PMID:23021432
- CCR4: null, systematic mutation set PMID:23021432; null, systematic mutation set PMID:24151994
- CCS1: null, systematic mutation set PMID:21341307
- CCT3: overexpression, large-scale survey PMID:21341307
- CCT5: overexpression, large-scale survey PMID:21341307
- CCT6: overexpression, large-scale survey PMID:21341307
- CCT7: overexpression, large-scale survey PMID:21341307
- CCW12: null, classical genetics, 30% increase in doubling time PMID:17315267; overexpression, classical genetics, "genetic tug-of-war" method to identify dosage-sensitive genes by measuring the copy number limit fo PMID:23275495; null, systematic mutation set PMID:24151994
- CDA2: overexpression, large-scale survey PMID:21341307
- CDC10: null, systematic mutation set PMID:23021432
- CDC11: overexpression, large-scale survey PMID:21341307
- CDC13: overexpression, large-scale survey PMID:21341307
- CDC14: overexpression, large-scale survey PMID:21341307; overexpression, classical genetics, "genetic tug-of-war" method to identify dosage-sensitive genes by measuring the copy number limit fo PMID:23275495
- CDC19 (pyruvate kinase CDC19): overexpression, large-scale survey PMID:21341307
- CDC23: overexpression, large-scale survey PMID:21341307
- CDC25: dominant negative, classical genetics PMID:9047390
- CDC26: null, systematic mutation set PMID:23021432; null, systematic mutation set PMID:24151994
- CDC33: conditional, classical genetics, permissive temperature (23°C), doubling time almost doubled PMID:6371018
- CDC34: overexpression, large-scale survey PMID:21341307
- CDC40: null, systematic mutation set PMID:23021432; null, systematic mutation set PMID:24151994
- CDC48: overexpression, large-scale survey PMID:21341307; reduction of function, classical genetics PMID:22580068
- CDC5: reduction of function, classical genetics, 47% increase in strain doubling time at 30 °C PMID:18022565; overexpression, large-scale survey PMID:21341307
- CDC50: overexpression, large-scale survey PMID:21341307; null, systematic mutation set PMID:21341307; null, systematic mutation set PMID:23021432; 1 more
- CDC6: overexpression, large-scale survey PMID:21341307; null, heterozygous diploid, increased doubling time PMID:38844751
- CDC60: overexpression, large-scale survey PMID:21341307
- CDC73: null, systematic mutation set PMID:24151994
- CDH1: null, systematic mutation set PMID:23021432; null, systematic mutation set PMID:24151994
- CDS1: overexpression, large-scale survey PMID:21341307
- CEM1: null, systematic mutation set PMID:21341307; null, systematic mutation set PMID:24151994
- CEP3: overexpression, large-scale survey PMID:21341307
- CEX1: overexpression, large-scale survey PMID:21341307
- CFF1: null, classical genetics, significantly reduced growth rates upon the supplementation of the media with ammonium sulfate from  PMID:36598488
- CGI121: null, systematic mutation set PMID:21341307
- CGR1: null, systematic mutation set PMID:24151994
- CHC1: overexpression, large-scale survey PMID:21341307; null, systematic mutation set PMID:21341307; null, systematic mutation set PMID:23021432; 1 more
- CHD1: overexpression, large-scale survey PMID:21341307; null, systematic mutation set PMID:21341307
- CHM7: overexpression, large-scale survey PMID:21341307
- CHO1: overexpression, classical genetics, "genetic tug-of-war" method to identify dosage-sensitive genes by measuring the copy number limit fo PMID:23275495
- CHO2: null, systematic mutation set PMID:21341307
- CHS2: overexpression, large-scale survey PMID:21341307
- CHS3: overexpression, large-scale survey PMID:21341307
- CHS7: overexpression, large-scale survey PMID:21341307
- CIC1: overexpression, large-scale survey PMID:21341307
- CIK1: null, systematic mutation set PMID:24151994
- CIN5: overexpression, large-scale survey PMID:21341307
- CIN8: null, systematic mutation set PMID:21341307; null, systematic mutation set PMID:24151994
- CIP1: overexpression, large-scale survey PMID:21341307
- CKB1: overexpression, large-scale survey PMID:21341307
- CKB2: null, classical genetics, slight decrease PMID:19806183; null, systematic mutation set PMID:24151994
- CLA4: overexpression, large-scale survey PMID:21341307
- CLB2: null, classical genetics PMID:1849457; overexpression, large-scale survey PMID:21341307
- CLB3: overexpression, large-scale survey PMID:21341307
- CLB4: overexpression, large-scale survey PMID:21341307
- CLB5: overexpression, large-scale survey PMID:21341307
- CLB6: overexpression, large-scale survey PMID:21341307
- CLC1: null, systematic mutation set PMID:21341307; null, systematic mutation set PMID:23021432; null, systematic mutation set PMID:24151994
- CLG1: null, systematic mutation set PMID:21341307
- CLN1: overexpression, large-scale survey PMID:21341307
- CLN2: overexpression, large-scale survey PMID:21341307
- CLN3: overexpression, large-scale survey PMID:21341307
- CMR1 (Cmr1p): overexpression, large-scale survey PMID:21341307
- CMS1: overexpression, large-scale survey PMID:21341307
- CNE1: null, systematic mutation set PMID:24151994
- CNM1: null, systematic mutation set PMID:21341307
- CNM67: overexpression, large-scale survey PMID:21341307; null, systematic mutation set PMID:21341307; null, systematic mutation set PMID:23021432; 1 more
- CNN1: overexpression, large-scale survey PMID:21341307
- COA1 (Coa1p): null, systematic mutation set PMID:21341307
- COA2: null, classical genetics PMID:16510898
- COA6: null, classical genetics, YPD, growth rate declines relative to wild type in early stationary phase PMID:24549041
- COF1: overexpression, classical genetics, "genetic tug-of-war" method to identify dosage-sensitive genes by measuring the copy number limit fo PMID:23275495
- COG1: null, classical genetics PMID:11703943; null, classical genetics PMID:12006647; null, systematic mutation set PMID:23021432; 1 more
- COG2: null, classical genetics, permissive temperature (30°C), severe growth defect PMID:9606204
- COG3: null, classical genetics PMID:10562277
- COG5: null, systematic mutation set PMID:21341307
- COG8: overexpression, large-scale survey PMID:21341307
- COQ1: overexpression, large-scale survey PMID:21341307; null, systematic mutation set PMID:21341307; null, systematic mutation set PMID:23021432; 1 more
- COQ10: null, systematic mutation set PMID:21341307

Phenotype: vegetative growth: decreased rate
Growth under standard culture conditions (liquid or solid media).
Child terms with annotated genes: vegetative growth: decreased rate (ethanol) (2); vegetative growth: decreased rate (furfural) (1); vegetative growth: decreased rate (acetic acid | furfural | phenol) (4); vegetative growth: decreased rate (zinc sulfate) (1); vegetative growth: decreased rate (manganese(2+)) (1); vegetative growth: decreased rate (hydrogen peroxide) (1); vegetative growth: decreased rate (arginine) (1); vegetative growth: decreased rate (galactose) (81); vegetative growth: decreased rate (sodium chloride) (8); vegetative growth: decreased rate (1,4-dithiothreitol) (40); vegetative growth: decreased rate (dTMP) (1); vegetative growth: decreased rate (5-methyltryptophan) (1)
